# GOMF_MHC_CLASS_I_PROTEIN_BINDING

Organism: Homo sapiens
Source: MSigDB 2026.2.Hs, GO molecular function

MHC class I protein binding

Members (18):
CD8B2, CD244, ATP5F1A, LILRB2, TUBB, TAP1, LILRB1, HLA-E, TAPBP, CD8B, CD8A, ATP5F1B, KLRK1, VCP, KLRC4-KLRK1, TUBB4B, MFSD6, DERL1

Exact source: GO:0042288
